let-607 (CREB-H transcription factor homolog let-607)
Caenorhabditis elegans, GTRD 18.06

Method: at least one ChIP-seq meta-cluster of the factor in the promoter, -1000 to +100 bp from the transcription start site

Bound genes (484):
vha-12, clic-1, hat-1, imp-2, F27C1.16, copa-1, F12F6.17, pqn-63, nhr-31, rsl-24D1, F33C8.7, C14A11.9, ntl-2.1, cyn-4, sec-62, nucb-1, gmeb-1, T03F7.8, akap-17A, glit-1, immp-1, sucl-1, clec-53, F25G6.9, set-16,
bbs-9, Y55F3AR.2, Y25C1A.8, kin-14, sec-23, wip-1, F44E5.5, rpb-11, gst-43, F36A2.7, F27C1.2, rpl-11.2, calu-1, ccf-1, Y57E12AL.6, warf-1, npp-14, F10E9.7, F07F6.2, ttr-53, C07H6.2, ugt-49, ppm-1.A, prp-19, ivd-1,
sco-1, Y41C4A.32, lin-54, K12H4.5, C34C12.2, M03C11.3, K11H12.12, mdt-19, ced-5, F12F6.14, syx-5, copg-1, hrpk-1, rpl-3, vgln-1, H13N06.10, ndua-2, cap-2, tbc-1, smd-1, F53G12.16, cogc-2, rps-4, C01G10.7, F20D1.15,
ZK1290.22, eef-1B.2, sec-12, rab-1, lars-1, Y17G9B.5, rpa-2, B0303.7, 21ur-9930, F53G12.12, dpyd-1, 21ur-13751, linc-100, F47B7.2, klp-18, C24F3.2, zfp-1, eel-1, mtcu-2, mir-8186.2, F38A1.8, C44C11.3, Y25C1A.15, F10E9.5, mev-1,
Y76A2B.8, mir-2214, ceh-99, cyc-2.1, larp-1, F19B2.5, F26E4.16, R186.8, F01D4.5, ntl-11, vnut-1, sls-2.1, C44C11.5, Y105C5B.9, lin-46, cpt-2, F32D8.13, R148.3, crt-1, ergi-3, pcn-1, cox-6B, C14B1.2, simr-1, sel-9,
D1007.20, R186.3, Y42H9AR.1, ZK287.9, imb-3, cnk-1, Y71H2AM.20, puf-9, cdk-2, K01G5.10, rpl-12, ile-2, ndua-8, rpl-7A, R05D7.9, mdt-6, F44E5.4, ifet-1, dnj-28, ife-2, gmps-1, F20D1.13, pdi-2, rbc-2, cyn-5,
epn-1, Y71F9AL.9, ZK994.t2, tatn-1, sip-1, W01G7.4, F28D1.13, F56A8.9, copz-1, uggt-1, syf-2, rpb-8, Y39B6A.5, sly-1, rfgp-2, F54C9.14, atp-3, fld-1, Y73B3A.23, F16A11.13, ahsa-1, tsn-1, B0361.13, tram-1, manf-1,
Y54G2A.28, nrde-2, klp-13, nra-2, epc-1, ZK994.7, M03F4.12, Y38A10A.10, wrm-1, Y17G7B.8, dct-11, gda-1, F13G3.10, rpl-15, cdc-48.1, K08F11.7, 21ur-12994, dnj-29, Y39B6A.43, lin-53, sec-61.B, F32D8.14, uso-1, R107.5, Y24D9A.10,
atad-3, famh-136, Y41D4A.6, trap-2, gbf-1, fkb-1, rfc-4, D1007.22, AH9.7, iff-2, mir-53, nhl-2, ekl-4, F01G4.6, rps-3A, 21ur-8200, C16C8.t2, F17C11.15, cars-1, K07D4.1, R10E11.10, ltah-1.2, uba-5, 21ur-6618, rps-20,
C24F3.7, C16C8.t1, ZC204.13, zipt-7.2, ZK836.7, Y71F9AL.19, dct-16, clsp-1, F56F3.11, unc-85, gakh-1, srh-16, mrg-1, Y38A10A.8, trap-4, cbp-1, F56G4.6, cct-8, serp-1.1, rsd-3, dhhc-10, lig-4, rpl-10a, pfd-1, C44C10.11,
F10E9.4, rab-11.1, Y41D4A.4, dpy-11, ash-2, F27C1.17, F12F6.11, cox-5B, pck-2, 21ur-11631, egl-4, ints-4, ctf-4, vig-1, B0507.3, T07F10.3, F21D5.7, cel-1, rps-10, K11H12.8, K07D4.2, Y111B2A.34, cgh-1, F56F3.10, C08F8.13,
cox-5A, Y75B8A.31, ndub-3, W03C9.5, F33C8.9, rpr-1, symk-1, arl-7, dnj-14, Y62F5A.12, ZC506.1, sar-1, spcs-2, apb-1, sec-61.G, cdkr-3, F10G7.9, rps-19, pdi-3, rpl-37A, bop-1, T04C10.8, rpl-35, ifc-2, Y111B2A.12,
frm-10, nhr-64, dcs-1, Y73B6BL.29, T04C10.7, R04D3.t3, C27C12.4, linc-78, sec-61.A, prmt-1, tasp-1, vrp-1, mir-354, gsa-1, tbc-3, F26E4.14, F42D1.7, eas-1, ubql-1, plrg-1, rps-24, nxt-1, C10G8.9, F25D1.11, vpr-1,
trap-1, C04A11.t1, dpm-3, C06A1.9, nduc-2, rpl-24, Y54G2A.18, F54F2.13, VF15C11L.1, F47B7.10, rab-7, F36H1.13, dnj-9, DL2.2, F42D1.5, tmed-10, mau-2, mif-3, K11H12.13, scpr-1, hsp-3, rps-18, cgp-1, mans-3, C24G6.10,
slc-30A5, Y59E9AL.36, his-37, ddp-1, C34G6.13, jmjd-4, R04D3.t2, enpl-1, T21B4.20, ile-1, erp-44.1, sls-2.4, suco-1, F33C8.8, R12E2.18, cyn-10, C53B7.8, Y25C1A.7, tmem-184, mir-5549, C39F7.7, C07A12.19, egl-30, tag-340, drr-2,
clec-150, xnp-1, eef-1A.1, Y57E12AL.1, W06B11.7, mir-5595, pdhk-2, W04C9.4, pqbp-1.2, knl-3, F12F6.13, linc-118, eif-3.C, Y26E6A.3, C46C2.12, K04G7.1, C24G6.12, egl-44, F55A11.1, dnj-19, pqn-51, W09D6.5, T19B4.8, T14G8.3, Y51F10.7,
F54C9.12, H41C03.3, ufd-3, mog-4, T05B11.10, sre-23, rpl-7, hsr-9, copd-1, H13N06.9, ZK265.10, flwr-1, pdi-1, rer-1, C48B6.10, nosr-1, fust-1, Y38F2AR.16, xbp-1, ZK1098.2, F32B6.14, wbp-4, ztf-7, R12E2.13, acs-4,
dlk-1, ttc-7, tfg-1, 21ur-14129, Y105E8A.2, Y39G10AR.24, npp-8, gpap-1, F46C5.9, nurf-1, lec-6, C39F7.5, T04F8.2, F14E5.2, C09B8.4, cept-2, rps-23, F17C11.20, C08F8.9, C34C12.8, T03F7.14, emb-1, T10B5.3, F32D8.5, lin-9,
21ur-3901, rpl-18A, tdpt-1, egg-5, srr-10, srpa-68, K10D2.5, Y24D9A.9, F46B6.15, pdi-6, eef-2, sec-24.1, supr-1, R10E11.5, mex-1, usp-14, C06A5.3, C08H9.16, nhr-47, 21ur-2239, set-21, F59A7.8, M02B1.3, pph-4.1, eif-3.B,
trap-3, C27C12.1, C03H12.1, sftd-3, ZK1290.5, mir-77, ufbp-1, eef-1G, F26F4.14
